Organism: Homo sapiens
Source: Harmonizome dataset DGIdb Drug Targets 2026
Set type: drug
Association: protein-drug associations by data aggregation and curation
Measurement: association by data aggregation

Genes (18):
- APP (amyloid beta precursor protein)
- AHR (aryl hydrocarbon receptor)
- NR1H4 (nuclear receptor subfamily 1 group H member 4)
- RORC (RAR related orphan receptor C)
- OPRK1 (opioid receptor kappa 1)
- HTT (huntingtin)
- HSP90AA1 (heat shock protein 90 alpha family class A member 1)
- NR3C1 (nuclear receptor subfamily 3 group C member 1)
- MAPK1 (mitogen-activated protein kinase 1)
- SMAD3 (SMAD family member 3)
- KDM4E (lysine demethylase 4E)
- BAZ2B (bromodomain adjacent to zinc finger domain 2B)
- ALDH1A1 (aldehyde dehydrogenase 1 family member A1)
- KDM4A (lysine demethylase 4A)
- TP53 (tumor protein p53)
- CYP1A2 (cytochrome P450 family 1 subfamily A member 2)
- NFE2L2 (NFE2 like bZIP transcription factor 2)
- EHMT2 (euchromatic histone lysine methyltransferase 2)

Gene list: CLIOQUINOL
Link: https://dgidb.org/results?searchType=drug&searchTerms=CLIOQUINOL
